3b,7a,12a-Trihydroxy-5b-cholanoic acid
Homo sapiens, Harmonizome dataset HMDB Metabolites of Enzymes

Link: http://www.hmdb.ca/metabolites/HMDB00419
Set type: metabolite
Association: protein-metabolite associations by manual literature curation
Measurement: association by literature curation

Genes (9):
ABCB11, ABCC3, FABP6, SLC10A1, SLC10A2, SLCO1A2, SLCO1B1, SLCO1B3, SLCO4A1
